Organism: Danio rerio
Source: singleCellBase
Tissue: Intestine

Markers, PMID 32092251 (1):
agr2

Cell type: Goblet cells, Intestine
Papers: Single-cell RNA sequencing reveals size-dependent effects of polystyrene microplastics on immune and secretory cell populations from zebrafish intestines
